Gene set: TLK2
Species: Homo sapiens
Database: Harmonizome dataset KEA Substrates of Kinases
Description: tousled-like kinase 2. This gene encodes a nuclear serine/threonine kinase that was first identified in Arabidopsis. The encoded protein is thought to function in the regulation of chromatin assembly in the S phase of the cell cycle by regulating the levels of a histone H3/H4 chaperone. This protein is associated with double-strand break repair of DNA damage caused by radiation. Pseudogenes of this gene are present on chromosomes 10 and 17. Alternate splicing results in multiple transcript variants. [provided by RefSeq, Sep 2013] (NCBI Entrez Gene Database, 11011)
Link: http://www.ncbi.nlm.nih.gov/gene/11011
Set type: kinase
Association: substrate-kinase associations from low-throughput or high-throughput phosphoproteomics data
Measurement: association by data aggregation

Genes (2):
- ASF1A (anti-silencing function 1A histone chaperone)
- ASF1B (anti-silencing function 1B histone chaperone)
